positive regulation of T cell proliferation
Homo sapiens, Harmonizome dataset GO Biological Process Annotations 2025

Any process that activates or increases the rate or extent of T cell proliferation. (Gene Ontology, GO_0042102)

Link: http://amigo.geneontology.org/amigo/term/GO:0042102
Set type: biological process
Association: gene-biological process associations from curated gene annotations
Measurement: association by literature curation

Genes (66):
IL23R, TYK2, RPS3, CD40LG, IL12B, EBI3, VCAM1, PTPRC, AGER, AIF1, CCR2, CCL5, HLA-DRB3, CD70, ZP4, CCDC88B, CD6, IL6ST, FADD, IL6, TNFSF9, CD28, ANXA1, IGF1, PPP3CA,
HLA-DMB, HHLA2, ZP3, CD46, IL2, CD86, TFRC, IL18, IL15, PYCARD, CD274, IL4, CD24, SLC7A1, CCL19, PPY, IL23A, JAK2, CD80, IL21, ICOSLG, TMIGD2, NCK2, TNFRSF13C, NCKAP1L,
IL1B, TNFSF4, PDCD1LG2, IGF2, HLA-DPA1, IL12RB1, CD3E, CD209, LEP, HMGB1, NCK1, NR5A2, IGFBP2, LILRB2, CD1D, CD276
